Organism: Homo sapiens
Source: miEAA, NPInter mature

microRNAs (1):
hsa-miR-125b-5p

microRNA set: FAT1
